Organism: Homo sapiens
Source: Enrichr library Rummagene signatures
Set type: gene sets mined from supplementary tables of open-access papers
Resource: https://rummagene.com/

Labelled up (299):
HMX2, RTKN2, HSPB1, ITGA2, MAGI3, IL3RA, STING1, HPGD, CA2, POPDC1, RHOB, CASP1, KCNA6, VSTM2L, DBN1, EFEMP1, ARG2, HMGN5, RGS2, FCGR2B, PTGER2, CKAP4, RSAD2, PTMS, TNFRSF11A,
TENT5C, KLF3, SHC4, GBP2, CADM1, NDRG1, ACTN1, SREBF1, TTYH2, ANK3, GIPR, TIMP2, KCNA3, SORBS2, VCAN, ACVR1B, CHST15, CLMN, NT5E, MET, CARMIL1, SCN9A, KCNMA1, RAPGEF2, SPOCK2,
PDE1B, NMU, DSG2, PTGFRN, GNA15, PLOD2, CCNA1, APBB2, ADM, USP41P, MYOF, CD300C, COL1A1, BCL2L11, PTPRF, SPHK1, TRPS1, PDGFRA, IRF1, TNFSF10, BMP8B, MLLT3, MAF, RCAN2, SORBS1,
IL17A, MX2, ADD2, RAP1GAP2, MPZL2, DISC1, ARHGAP20, TSPAN13, TTLL7, COMMD3-BMI1, AAK1, FNDC3B, SCD, SPN, SPARC, SELPLG, PEX5L, MXI1, APOL2, TSHR, MOXD1, PDE3B, LRRC8C, PERP, GABARAPL3,
FN1, WNT5B, IL12RB2, SYNM, P2RX1, NDRG2, PTPRJ, ONECUT2, RHOU, CHSY1, AKAP5, SHOX2, SPSB1, GLCCI1, FAM171A1, NIBAN2, ATXN1, ENC1, MYRIP, ANXA1, OASL, CCR2, FRY, CGN, CD276,
KIAA1671, HAVCR2, IFIT1B, SETBP1, NFIL3, EGLN3, CMPK2, FRZB, RASA3, ADCY6, ACSL3, SPATS2L, METRNL, ARHGEF17, APOL1, RAPGEF5, SOX2, FZD3, SYT1, PC, LRP6, FCGR2A, UBASH3B, SCN3A, CYSLTR2,
USP18, MCC, ITGB1, DLG3, CHN1, PVR, INAVA, PLS3, CDKL5, MYLIP, LAMC1, BMP8A, PFN2, TG, GREM2, IL12A, LAIR2, TET1, KANK1, SMOX, UNC13B, SOCS2, DPP4, MUC4, PLAG1,
PAK1, FILIP1L, APOD, IFNG, BMI1, HBEGF, GBP3, DUSP6, SSBP3, OSBP2, ANPEP, DDN, PLSCR1, BCL2L14, IL18, PTPN13, DENND2B, CD38, TIMP1, ARHGAP5, DDR2, SNX33, PIK3R3, HES1, DYRK3,
RAB11FIP5, A2M, ITK, LTK, FGD6, CFH, ATP2B4, ADAM22, DNAJC6, MLC1, SLA, DST, GREM1, CCR1, AUTS2, PLAUR, IFIT1, PHLDA1, DOCK4, CTSW, STARD13, TRIB2, MAP1A, P2RY1, GBP5,
IL10, KIF5A, NECTIN3, WFS1, DUSP5, ACVR1C, ATP8A2, HOMER1, CHAD, MYO5B, TRIM2, CKB, LRP4, P4HA2, EPHB1, KDM5B, TRIM36, APP, ABCB1, AK4, PROCR, TENT5A, MYO1E, VAV3, NCEH1,
TYRO3, VSIR, LAIR1, TMEM45A, MYO6, STAT1, CCDC88A, THRA, ENPP2, PRKCH, CLIC5, G0S2, FNIP2, PXN, GDF11, RBFOX2, SIX1, PSD3, C1R, GABARAPL1, TNFSF15, ABCA1, ARRB1, MX1, FCGR2C,
DYNC2H1, CD300A, ANXA3, ZSWIM6, SMPDL3B, MBOAT2, CAV2, GJA3, JAM2, FHL1, AK4P3, RIGI, ATP1B1, PDGFRB, EMP1, DAB2IP, ZFYVE28, CDHR1, UCHL1, LGR4, CTLA4, CLU, CGREF1, GBP1

Gene list: PMC6756037-41375 2019 392 MOESM14 ESM.xlsx-UP In prePB-Unnamed 2
Study: PMC6756037
